Organism: Homo sapiens
Source: Enrichr library SubCell BarCode
Set type: proteins located in a subcellular compartment
Resource: http://www.subcellbarcode.org/

Genes (795):
GRB2, ARHGAP45, RACGAP1, MLYCD, DAGLB, SGSH, POLDIP3, RUSC2, RMND1, GORAB, FASTK, FIG4, ARHGAP26, ARID3B, HMGXB3, BRCA2, SH3TC1, AP1M2, CNPY2, RHBDL2, METTL8, EIF3K, NUDT7, APOBEC3F, AIRIM,
VAC14, ARL6IP4, ARHGAP21, RPS21, OGT, EVPL, RNF149, MSL1, GNL3L, SETD9, ULBP1, GNS, NDUFA6, ANKH, SPHK2, ZFYVE26, CPEB3, ZNF780A, C11orf52, CCNL2, ALDH3B1, ETFRF1, ZNF282, COX19, FERMT3,
STK40, GGNBP2, TUBGCP5, RPL10, CDC42BPA, NUFIP1, CTSS, STEAP2, KRT1, MACROD1, RAB5A, PRELID1, PLA2G15, H2AX, LCN2, AGR2, TAOK1, TWNK, ARHGAP39, EVI2B, CLDN12, CACNB3, TUBGCP3, CNOT7, DRAP1,
EPHB3, PTPRF, ANO5, PRKG1, TTC7A, SWT1, RANBP6, CLSPN, SIAE, DZIP1L, PCNT, TELO2, ECEL1, SEMA4A, KCNQ5, CXXC5, ECH1, REV3L, KLHL23, RFWD3, HOXA7, CYP2U1, HPF1, LDHD, SEC61A2,
NFE2L2, CTSH, THBS1, FAXDC2, SYBU, NUDT6, SERPINA5, LFNG, ZDHHC23, ZNF593, AIDA, MACF1, SHANK3, MUTYH, SLC25A46, AMOTL1, CREB1, GFOD2, CAND2, LY96, WASHC5, DHRS4, FANCA, CHD6, BTD,
HYCC1, PDF, SCAF11, SLC26A2, BRK1, LRCH4, CLEC3B, PTGR3, NRAS, SOD2, PCDHGC3, APOA1, PAX9, SLC39A6, LSM7, LSM14B, BNIP3, NCALD, ZNF362, ADCK5, DMTF1, STX4, P4HTM, POMGNT2, DELE1,
PLEKHA7, ARID5B, SPRED2, USF3, ZMIZ1, CCDC9B, ERAL1, THBD, GATA2, ARHGEF11, EPB41L4B, ISCA1, FRMD6, TNIK, SLCO3A1, SH3YL1, ZRSR2, ZNF267, NKAP, SLC25A3, LSM14A, SLC4A7, GGH, RITA1, ALKBH1,
TRIM29, INVS, ASPM, RRAGC, DNAJC30, SLC18B1, RPS27, KIF16B, PORCN, MGAT4A, ENTREP3, ARSB, MYLIP, NEDD4L, EXO1, DDO, KMO, SACK1A, CABLES2, ZNF341, BASP1, PABPN1, IFITM3, PPIL1, NR4A3,
AASS, GAA, DBT, PREX1, CCDC126, SLC43A3, CTSB, OSR2, GLRX2, FRMD8, SLC25A44, BAG2, FRMD4B, NECTIN1, SMPD1, POLG2, SMTN, ZNF146, CHFR, RAB11A, SURF2, SLC25A14, CNRIP1, GULP1, MAN2B2,
ZCCHC17, CHD5, PGAP6, TUBG2, DGUOK, ZDHHC4, ZNF276, TCF7L2, NPHP4, SLC8A1, CGN, ETHE1, FANCF, FOXJ3, WDR11, SLC38A12, MAL2, SLC2A4RG, TNFAIP1, NFKBID, FH, ANKIB1, GRB7, P4HA1, MARK2,
SLC25A23, ACTN2, IKZF2, CCSAP, ZNF585B, PCYT1A, MARCKSL1, ACSM3, ATP2A3, TMEM229B, LIAT1, ZNF606, ZBTB20, VNN2, FKBP2, LY6K, PIF1, COA5, BTC, CES3, RFC5, CEP295, GJC1, RASIP1, MRPL33,
SHROOM3, TSNARE1, AMMECR1, MPST, TOMM7, LDLRAP1, PDE8A, KIFC3, MARK4, ITIH2, ARG2, PLEKHM3, SATB2, SMCO2, KRT85, PHLDA2, NR1D2, ITIH1, CLPP, LRRC8A, FUCA1, PARD6G, CHCHD7, ATF2, PPP1R10,
CIBAR1, MIEF1, CFDP1, FLG2, DYRK2, FANCE, ARMCX6, ZNF195, CYSTM1, CEP63, CSNK1G2, NFIL3, ANK3, TWSG1, MLF2, ME2, CMC2, PPIG, TSPAN15, ZBTB12, MLH3, SLC25A12, ZNF205, ZFAND3, PDCD6,
SLC25A25, ARHGAP42, DNAJC19, FAN1, CLIP4, BAHD1, MAEA, GEMIN5, AIMP1, KBTBD7, SLITRK1, OGFOD3, PRSS22, POLR2F, RPS4X, SFSWAP, TMEM266, MICB, UBE2E2, SERPINI1, NAGA, SRSF2, CENATAC, SNAPC1, PHLDA1,
STUB1, ERCC6L2, COX7A2, GFOD1, CDK5RAP2, KLF7, SQSTM1, SLC25A13, TIAL1, ABAT, ZNF444, HOXB9, SIPA1L3, GPAM, MCOLN1, COL5A1, SMDT1, UBOX5, PPOX, C2CD3, MNX1, SPAG7, EDC3, ZNF485, LARP1,
MMP2, C1orf35, TMLHE, C6orf136, ROMO1, PPDPF, PTPMT1, IGFBP7, CCDC112, HIGD1A, CCNA2, SLC40A1, SLC41A2, CNTROB, ZBTB9, EOGT, TRMT2B, TNFAIP2, YPEL3, SEPTIN6, TPRG1L, TCEAL4, CTBS, CCDC15, ZBTB34,
PUM2, PET100, MTPAP, DBN1, C1orf167, RSL24D1, POC1B, ANTKMT, ATP1B3, MSANTD2, TRAF4, ARSG, CDPF1, ZNF213, ZNF575, PHF3, SDAD1, EXOC3, KRT19, LDAF1, ELOVL6, CYFIP2, CYCS, CDK11B, IMMP2L,
JOSD1, MECR, PET117, RND3, SEC24B, ZDHHC14, ABCB10, SLC25A35, ADORA2B, KRT2, SKIC8, RNFT1, TBC1D10A, SPECC1L, PPL, OXTR, CLN5, CARS2, ABLIM1, FDFT1, TNRC6A, BHLHE40, VMA21, SMG5, ATXN7,
APBA3, BAG5, FBXL3, SCAPER, DNM3, CSNK1G3, ZBED4, ENTR1, MCUR1, RHOD, POC1A, MUL1, ZNF148, ZFPM1, AP5M1, PLPP2, COA6, RAB43, OCLN, CENPF, SERBP1, RPL23, CCDC57, C8orf33, DVL1,
RARS2, PLA2G12A, AZGP1, DDHD1, PAQR3, ATP2B4, ZNF45, RRAGB, ZNF804A, ZNF544, PXMP2, PFKFB3, ANAPC13, BRD10, GEMIN7, GATM, NDUFA13, ZNF746, SLC25A1, HIPK1, PTCD2, ZNF740, GPATCH11, STK16, SLC45A4,
PRMT9, PNPLA8, ULK1, DOCK7, IRF1, SLC7A5, MR1, ATF4, FAT4, HAX1, ATF6B, SAP30BP, RNF216, LRRC75A, FUS, B4GALT3, PIGO, PCMTD2, COX16, KIAA2013, ASB9, SHB, GCAT, SEC22C, NT5C3A,
AKIP1, STPG1, GUCD1, CEP57, RSAD1, ZNF777, NLRP1, ZNF319, EEPD1, PLPP1, MIMS2, SRRM1, PPP1R9B, PTCD3, YBEY, CRY1, MBD6, C12orf75, THAP1, PLEKHG4, MUC1, YPEL5, PLBD1, PRRC2C, KIAA0040,
KIF23, CLOCK, ATP2B3, CA5B, MAFK, COX18, LRRC49, MANBA, FBRSL1, IGF2BP1, DECR2, POFUT3, EPN3, RPAIN, ZNF497, PARD3B, ZBTB37, PABPC1L, ABCC4, RSRP1, CSRP2, SLC16A5, CALHM2, REV1, TROAP,
ZNHIT1, ESRRA, ZBTB48, MED18, FPGS, ZNF780B, SOX9, MAD2L1BP, LIN7B, BMP2K, XPR1, LLGL1, KRT84, TRIT1, SLC16A1, TGFB2, ACOT1, PISD, UQCC5, SLC1A3, SETD6, NSUN3, ZNF622, OXA1L, DLG3,
ZDHHC8, DIXDC1, C1orf210, PIAS3, ATP5PO, CUEDC1, FEZ2, SUMO1, BMAL1, PDE12, ATP1A2, ATP6V1F, ESCO2, FBXW4, TMEM171, HK1, MAN2B1, SETMAR, IFI27L2, SCAND1, SHFL, NUDT19, USP54, KCTD20, FOXQ1,
BCAS4, GPANK1, RC3H1, RHOF, NDUFS2, CERS5, TBX15, NLE1, AP1B1, TMEM97, TRAF7, TGIF1, SPTLC3, HES1, RPS19BP1, RPS24, ZSCAN32, ZCCHC24, ZNF823, GLB1L, TMEM167B, FBXO17, AP5Z1, ADCY5, ARRDC1,
ENKD1, CBY1, ZNF185, JUN, ATG9A, SEMA3C, ZNF776, NDUFAF6, MRPS24, DNMT3A, TMEM167A, SOX30, PSMB3, ZSWIM7, MT-CO2, ARMC1, MSMO1, VEGFC, NPTN, IFT20, ZBTB25, TBC1D12, SARS2, MPC1, TIMM17A,
CEP68, CTC1, NID2, PARP4, FLAD1, ZBTB2, RNF222, FOXRED2, SLC30A7, SERTAD2, DUSP9, GPR19, ZBTB7B, FAM234A, GNAZ, SCFD2, ORAI2, ZNF623, LARP1B, RPS12, TRIB1, DZIP3, TRIP4, KRT77, TTC3,
PPP1R18, APOH, BUD13, POF1B, B3GALNT1, DEAF1, RAC1, CBX6, TMEM126B, AHDC1, GCDH, SLC5A6, SPATC1L, EMD, DSC3, SLC10A3, C5orf22, EEFSEC, ERBB4, AKAP17A, SNX30, HEXA, SYNCRIP, PDHA1, DNAAF4,
CCL28, PLEKHA5, ZFP37, RASSF8, SLC25A16, KRT10, CCDC137, DAP3, YTHDF3, MATN3, SETX, PLD2, TMEM223, SPOPL, ZNF175, ARID3A, SPTY2D1, HEXB, OSBPL7, MLLT6, CTDNEP1, ZNF672, STOML1, EHD2, CCNYL1,
FKBP7, SLC35G1, ZNF445, AP2A2, AGPAT2, ZNF28, FAM219A, ATXN7L2, BTBD1, DYM, SLAIN1, HIGD2A, NAAA, GAS2L3, RIBC2, NASP, MZT1, LPAR2, AIM2, ITIH3, KIRREL1, TOMM40L, APEX1, LURAP1L, TMEM177,
PRDX4, SLC25A6, MINK1, USPL1, ELFN1, TAF15, MIS18A, RNF8, RAP2C, HYCC2, GDE1, STRA13, TMEM117, PDRG1, CBR4, CASZ1, ABI3BP, ZNF77, HPCAL1, SNRNP25

Set: A431 Unclassified Unclassified 30609389
